Depersonalization disorder
Homo sapiens, Enrichr library Rare Diseases AutoRIF Gene Lists

Set type: genes associated with a disease
Resource: https://amp.pharm.mssm.edu/geneshot/

Genes (100):
ACR, NPS, BSN, LPA, CIC, MALL, C2, BAD, KY, KARS1, CFI, MAK, ADM, CCNY, TRH, LSS, EDAR, IK, AFP, ASL, MOS, NTS, UBC, CRP, HBA1,
LPP, AGER, HP, EMD, F3, NLN, NES, PTS, DBP, BDNF, ITCH, CHAT, LAT, TTL, FAU, CAST, RHO, CHM, SRI, REN, PIP, TNF, POR, RAN, CDA,
KIT, NODAL, GAN, ABAT, EBP, NNT, MAL, NOTO, VAX2, EFS, DPP6, MSC, POLL, POLI, ADA, AFM, POLE, ADCY8, HARS1, STAR, MARCO, CFP, TEC, CPE, CAD,
TLE5, AGA, OSCAR, ARC, DCC, BPI, LEP, ECD, ANG, TAT, CA1, PRKN, BAX, OTC, SCT, DST, GAST, CAPS, F2, NUMB, CD4, PSD, BID, S100B, IDS
